Glucose-galactose malabsorption
Homo sapiens, Enrichr library Rare Diseases AutoRIF Gene Lists

Set type: genes associated with a disease
Resource: https://amp.pharm.mssm.edu/geneshot/

Genes (16):
- AGT (angiotensinogen)
- SLC5A1 (solute carrier family 5 member 1)
- DDC (dopa decarboxylase)
- CGA (glycoprotein hormones, alpha polypeptide)
- SLC5A3 (solute carrier family 5 member 3)
- SLC2A1 (solute carrier family 2 member 1)
- SACS (sacsin molecular chaperone)
- GLP1R (glucagon like peptide 1 receptor)
- SLC50A1 (solute carrier family 50 member 1)
- SLC5A2 (solute carrier family 5 member 2)
- SLC5A7 (solute carrier family 5 member 7)
- GIP (gastric inhibitory polypeptide)
- TRPV6 (transient receptor potential cation channel subfamily V member 6)
- LCT (lactase)
- CA2 (carbonic anhydrase 2)
- SLC5A4 (solute carrier family 5 member 4)
